Organism: Homo sapiens
Source: miEAA, miRTarBase mature

microRNAs (1):
- hsa-miR-200a-3p

microRNA set: TP73-AS1
